Organism: Rattus norvegicus
Source: Gene Ontology annotations
Aspect: cellular component
Evidence codes: ISO sequence orthology

Genes annotated directly (3):
- Dtnbp1 (dystrobrevin binding protein 1): is active in, ISO
- Pi4k2a (phosphatidylinositol 4-kinase type 2 alpha): is active in, ISO
- Slc30a3 (solute carrier family 30 member 3): is active in, ISO

GO term: clathrin-sculpted vesicle
A clathrin-sculpted lipid bilayer membrane-enclosed vesicle after clathrin release.
Identifier: GO:0060198
Synonyms: clathrin sculpted vesicle
Parent terms: is a clathrin-coated vesicle
